Organism: Homo sapiens
Source: DoRothEA
Confidence scale: A (highest, curated) to E (lowest, predicted from motifs or co-expression)

Confidence B, negative mode of regulation (1):
CFTR

Confidence B, positive mode of regulation (10):
- APOA1 (apolipoprotein A1)
- CDH1 (cadherin 1)
- CYP7A1 (cytochrome P450 family 7 subfamily A member 1)
- G6PC1 (glucose-6-phosphatase catalytic subunit 1)
- HHEX (hematopoietically expressed homeobox)
- MUC4 (mucin 4, cell surface associated)
- PDX1 (pancreatic and duodenal homeobox 1)
- TCF7L2 (transcription factor 7 like 2)
- TTR (transthyretin)
- WWC1 (WW and C2 domain containing 1)

Transcription factor: FOXA2 (forkhead box A2)
